Set: nephrosis
Species: Homo sapiens
Database: Harmonizome dataset DISEASES Text-mining Gene-Disease Association Evidence Scores
Set type: disease
Association: gene-disease associations from automated text-mining of biomedical literature
Measurement: association by text-mining

Genes (362):
NPHS1, NPHS2, ALB, LYZ, CD2AP, CD79A, ACTN4, KIRREL1, ACE, WT1, SERPINC1, SYNPO, PLCE1, POMC, APOB, TRPC6, NPPA, REN, PLA2R1, SMARCAL1, SPG7, RARA, LPA, CMIP, TF,
B2M, MPV17, FN1, LPL, PROS1, FBXL20, MYO1E, APOE, PTPRO, COQ2, COQ8B, STOM, CABIN1, AQP2, APOA1, LCAT, INF2, SDC2, NR3C1, TGFB1, AFP, PLG, LRP2, SERPINF2, TJP1,
COQ6, EDA, F12, F2, TNS2, HSP90AA1, KIRREL3, PDSS2, F9, DDN, C3, GC, GNS, SOD2, VEGFA, ZHX1, LMX1B, AVP, ALPG, ALPP, ALPL, PLA2G1B, F3, CD4, IL2RA,
CAT, IL13, APOA2, SAA1, HMGCR, SMPDL3B, SLC3A2, ITGA3, F8, KIRREL2, CD19, PTH, ANGPTL4, ZHX3, F5, TREH, AGPAT3, IL2, HPX, CD44, GPX1, GPX5, SERPIND1, GPX4, GZF1,
LAMA5, SPP1, PLEKHH2, PIGN, SERPINA7, ARHGDIA, CYP7A1, CD68, CD80, CTXN1, NDUFA5, PPBP, INS, CYCS, IL36A, PCNA, IQGAP1, VWF, TNF, SGK1, GCA, HLA-A, PPOX, COX5A, GGT1,
CRP, PLAT, SCNN1B, ENTPD1, SAA2, SERPINA6, LCN2, HP, RRBP1, AFM, MGP, HPR, IL4, SERPINA4, FTH1, STAG1, IGSF5, AQP3, PTPRU, MME, TTR, APOC3, AGT, CORIN, GOT2,
APOL1, SEBOX, CFP, COQ4, HLA-DRB1, SYNJ1, CUBN, MEFV, ACHE, SOCS4, IGLV1-51, GOT1, EZR, IGF1, COL4A3, CST3, FTL, THBD, IFNA1, SERPINB7, CCL2, CSN1S1, MIR192, KLKB1, HAVCR1,
TBX1, SLC17A5, SNX16, DNAH8, SCO1, RNASEH2A, NHERF2, CP, THY1, IL1B, SH3GL2, NARS1, SCARB1, LCA10, IL18, AMOTL1, HBE1, COQ9, COL4A5, PBX4, XDH, F7, RORC, SREBF2, PAX2,
PLAU, KNG1, COL4A4, CFI, BCHE, NEIL1, PTPRC, SELP, SCNN1A, PSMB10, FOXP3, GUSB, MPO, MN1, HERC3, GP1BA, PSMD14, ADIPOQ, GSTK1, PITPNB, COQ7, IGFBP3, HPSE, SH3GL3, RALGAPA1,
SLC5A3, IGHA1, COX6C, PF4, CD3G, AMBP, SDK1, TNC, DNM2, PIGC, MAGI2, LDLR, RAF1, SERPINA1, TNFRSF1B, AGTR1, IL6, PRSS8, CLNS1A, CETP, FYN, CXCL8, TIMP1, OLFM1, GLCCI1,
BCAT2, MYH9, IGFBP2, NFRKB, STS, RELA, CFB, RAB5B, PDXP, HSP90B1, ILK, ITSN2, IFNA2, ACTB, AVPR2, THEM5, APOC2, AHSG, CFH, LCMT2, CGN, SERPINE1, POU6F2, WEE1, DGCR6,
HRG, MB, ACTG1, CXCL16, BGLAP, LAP3, MGAM, DCAF7, PIGA, HLA-DQB1, HLA-DQA1, NPPC, NSDHL, PRTN3, TRPV5, PRKD2, COG2, CANX, STAT6, SERPINB6, FAT1, ADA, GSN, NEBL, ALG10,
KIF27, SCARB2, DAG1, MIF, MS4A2, AMPD2, ICAM1, PKD2, PCSK9, LAMB1, MX2, ARHGEF19, EFNB1, CMAS, CASK, UBC, NID1, RPS27A, GPC5, ETV4, UBB, CA10, SPTBN1, MOGS, CD14,
SPTAN1, COL5A1, RRM1, LIG3, APLP1, MX1, LAMC2, PSAP, PAEP, TREX1, TRPC3, IL10, SLC26A3, CD151, ARRB2, HMGA2, MMP14, CD276, CTNND1, DNM3, AFF2, HLA-DQA2, FRAT1, DHX15, HAND1,
FMN1, SOAT2, WTIP, ITGB1, LAMB2, CR1, LVRN, IFNB1, GPAM, IGF2R, LEP, ZNF266
